Organism: Caenorhabditis elegans
Source: Gene Ontology annotations
Aspect: biological process
Evidence codes: ISS sequence or structural similarity

Genes annotated directly (1):
- cfap-20 (Cilia- and flagella-associated protein 20): involved in, ISS

GO term: regulation of cilium beat frequency involved in ciliary motility
Any process that modulates the frequency of cilium beating involved in ciliary motility.
Identifier: GO:0060296
Parent terms: is a regulation of cilium beat frequency; is a regulation of cilium movement involved in cell motility; is a regulation of biological quality
